# fructose-6-phosphate binding

Organism: Drosophila melanogaster
Source: Gene Ontology annotations
Aspect: molecular function
Evidence codes: IBA biological aspect of ancestor

Binding to fructose 6-phosphate.

Genes annotated directly (1):
- Pfk (Phosphofructokinase): enables, IBA

Identifier: GO:0070095
Synonyms: fructose 6-phosphate binding
Parent terms: is a anion binding; is a carbohydrate derivative binding
